Lymphoma_Poole02_54genes
Homo sapiens, GeneSigDB

TABLE 4. Most upregulated and downregulated genes on the Incyte -TPA array after KSHV infectiona a Genes are listed in rank order 1 through 20  together with several others selected from among the top 50 genes. R  Incyte numerical rank order for KSHV-regulated genes  comparing each infected RNA to its matching uninfected RNA sample (batch 2). I-R  Incyte ratio values (  for upregulated    for downregulated). C-SD  Clontech standard deviation values.    also found within the top 40 genes regulated in the same direction (up or down) on the  TPA Incyte array. $  also represented on the Clontech  TPA or  TPA array (Tables 2 and 3). &  regulated to a statistically significant level in the same direction on the appropriate Clontech  TPA or TPA array (Tables 2 and 3).  TPA version standard deviations are in parentheses.

Tissue: Lymphoma
Study organism: Human
Platform: Incyte Genomics
Source paper: PMID 11884566, Table41

Genes (49):
- PLAT (plasminogen activator, tissue type)
- MX1 (MX dynamin like GTPase 1)
- A2M (alpha-2-macroglobulin)
- IFITM1 (interferon induced transmembrane protein 1)
- ANKRD1 (ankyrin repeat domain 1)
- IL13 (interleukin 13)
- SOCS2 (suppressor of cytokine signaling 2)
- SOCS3 (suppressor of cytokine signaling 3)
- IFI6 (interferon alpha inducible protein 6)
- SLCO1A2 (solute carrier organic anion transporter family member 1A2)
- PNP (purine nucleoside phosphorylase)
- FILIP1L (filamin A interacting protein 1 like)
- ETS2 (ETS proto-oncogene 2, transcription factor)
- PCSK6 (proprotein convertase subtilisin/kexin type 6)
- IFITM3 (interferon induced transmembrane protein 3)
- CCN2 (cellular communication network factor 2)
- ACKR3 (atypical chemokine receptor 3)
- CXCL12 (C-X-C motif chemokine ligand 12)
- HIF1A (hypoxia inducible factor 1 subunit alpha)
- MX2 (MX dynamin like GTPase 2)
- BMP4 (bone morphogenetic protein 4)
- EDN1 (endothelin 1)
- THBS1 (thrombospondin 1)
- ZBED11 (zinc finger BED-type containing 11)
- PLAU (plasminogen activator, urokinase)
- CD200 (CD200 molecule)
- FN1 (fibronectin 1)
- KRT7 (keratin 7)
- MMP2 (matrix metallopeptidase 2)
- MAL (mal, T cell differentiation protein (MAL blood group))
- BMP6 (bone morphogenetic protein 6)
- IGFBP5 (insulin like growth factor binding protein 5)
- SDC2 (syndecan 2)
- TGFA (transforming growth factor alpha)
- GZMK (granzyme K)
- BRAP (BRCA1 associated protein)
- TGFB3 (transforming growth factor beta 3)
- THBD (thrombomodulin)
- SERPINE1 (serpin family E member 1)
- TCIM (transcriptional and immune response regulator)
- CCN1 (cellular communication network factor 1)
- ITGA4 (integrin subunit alpha 4)
- TAGLN (transgelin)
- GJA4 (gap junction protein alpha 4)
- ATP2B3 (ATPase plasma membrane Ca2+ transporting 3)
- RGS4 (regulator of G protein signaling 4)
- ANGPT2 (angiopoietin 2)
- IFIT1 (interferon induced protein with tetratricopeptide repeats 1)
- TUBGCP2 (tubulin gamma complex component 2)
